Organism: Drosophila melanogaster
Source: Gene Ontology annotations
Aspect: biological process
Evidence codes: IEA electronic annotation

Genes annotated directly (1):
- CG6106 (uncharacterized protein): involved in, IEA

GO term: allantoin catabolic process
The chemical reactions and pathways resulting in the breakdown of allantoin, (2,5-dioxo-4-imidazolidinyl)urea.
Identifier: GO:0000256
Synonyms: allantoin assimilation; allantoin breakdown; allantoin catabolism; allantoin degradation
Parent terms: is a allantoin metabolic process; is a catabolic process
